Organism: Danio rerio
Source: Alliance of Genome Resources disease annotations
Evidence codes: IEA electronic annotation

Associated genes (1):
- crnkl1 (crooked neck pre-mRNA splicing factor 1): implicated via orthology, IEA based on CRNKL1 (Hsa)

Disease: progressive microcephaly with simplified gyral pattern and cerebellar hypoplasia
A congenital nervous system abnormality characterized by severe to profound global developmental delay with inability to sit or walk independently, almost no cognitive development, poor visual fixation, and absent speech; progressive, severe microcephaly; and notable structural brain abnormalities apparent on brain imaging, including simplified gyral pattern, lissencephaly, partial or complete agenesis of the corpus callosum, enlarged ventricles, and cerebellar hypoplasia, that has material basis in heterozygous mutation in the CRNKL1 gene on chromosome 20p11.
Identifier: DOID:0070716
Synonyms: MGCH; MICROCEPHALY, PROGRESSIVE, WITH SIMPLIFIED GYRAL PATTERN AND CEREBELLAR HYPOPLASIA
Parent terms: is a autosomal dominant disease; is a congenital nervous system abnormality
